Set: TG(18:1(9Z)/20:0/20:4(8Z,11Z,14Z,17Z))
Species: Homo sapiens
Database: Harmonizome dataset HMDB Metabolites of Enzymes
Link: http://www.hmdb.ca/metabolites/HMDB49796
Set type: metabolite
Association: protein-metabolite associations by manual literature curation
Measurement: association by literature curation

Genes (34):
APOA1, APOA4, APOA5, APOB, APOC3, APOE, CD36, CEL, CES1, CETP, CPT1A, CPT1B, CPT2, DGAT1, DGAT2, LIPA, LIPC, LIPE, LIPF, LIPG, LPL, MGLL, MOGAT1, MOGAT2, MOGAT3,
MTTP, P4HB, PLB1, PNLIP, PNLIPRP1, PNLIPRP2, PNPLA3, PNPLA4, SLC27A1
